Organism: Macaca mulatta
Source: Gene Ontology annotations
Aspect: cellular component
Evidence codes: IEA electronic annotation

Genes annotated directly (3):
- SNAP23 (synaptosome associated protein 23): located in, IEA
- SNAP25 (synaptosome associated protein 25): located in, IEA
- VAMP1 (vesicle associated membrane protein 1): located in, IEA

GO term: specific granule membrane
The lipid bilayer surrounding a specific granule, a granule with a membranous, tubular internal structure, found primarily in mature neutrophil cells. Most are released into the extracellular fluid. Specific granules contain lactoferrin, lysozyme, vitamin B12 binding protein and elastase.
Identifier: GO:0035579
Synonyms: secondary granule membrane
Parent terms: is a secretory granule membrane; part of specific granule
